# lymphoma

Organism: Caenorhabditis elegans
Source: Alliance of Genome Resources disease annotations
Evidence codes: IEA electronic annotation

A hematologic cancer that affects lymphocytes that reside in the lymphatic system and in blood-forming organs.

Associated genes (8):
- let-418 (Protein let-418): implicated via orthology, IEA based on CHD4 (Hsa)
- chd-3 (Chromodomain-helicase-DNA-binding protein 3 homolog): implicated via orthology, IEA based on CHD4 (Hsa)
- hsp-1 (Heat shock protein hsp-1): implicated via orthology, IEA based on Hspa1b (Rno)
- malt-1 (Mucosa-associated lymphoid tissue lymphoma translocation protein 1): implicated via orthology, IEA based on MALT1 (Hsa)
- mdf-1 (uncharacterized protein): implicated via orthology, IEA based on MAD1L1 (Hsa)
- pbs-1 (Proteasome subunit beta): implicated via orthology, IEA based on PSMB9 (Hsa)
- sta-1 (Signal transducer and activator of transcription 1): implicated via orthology, IEA based on STAT5B (Hsa)
- atm-1 (Serine/threonine-protein kinase ATM): implicated via orthology, IEA based on Atm (Rno)

Further genes annotated to more specific terms (242):
abl-1, acn-1, bcl-11, bet-1, blmp-1, C01G5.5, C07D8.6, C27C7.5, C28G1.6, C45B11.6, C48E7.6, C56G3.2, cam-1, cbp-1, cec-1, ced-9, ceh-63, ces-2, chil-11, chil-13, chil-15, chil-17, chil-18, chil-2, chil-23,
chil-24, chil-8, cht-1, cki-2, cku-80, crt-1, cyd-1, cyp-13A1, cyp-13A10, cyp-13A11, cyp-13A12, cyp-13A2, cyp-13A3, cyp-13A4, cyp-13A5, cyp-13A6, cyp-13A7, cyp-13A8, cyp-13B1, cyp-13B2, cyp-14A2, cyp-14A3, cyp-14A5, cyp-23A1, cyp-25A3,
cyp-25A4, cyp-33A1, cyp-33B1, cyp-33C1, cyp-33C11, cyp-33C12, cyp-33C2, cyp-33C3, cyp-33C4, cyp-33C5, cyp-33C6, cyp-33C7, cyp-33C8, cyp-33C9, cyp-33D1, cyp-33D3, cyp-33E1, cyp-33E2, cyp-34A1, cyp-34A10, cyp-34A2, cyp-34A5, cyp-34A6, cyp-34A7, cyp-34A8,
cyp-34A9, cyp-35A1, cyp-35A2, cyp-35A3, cyp-35A4, cyp-35A5, cyp-35B1, cyp-35B2, cyp-35B3, cyp-35C1, cyp-35D1, cyp-36A1, D1053.2, dach-1, daf-18, dcr-1, dhfr-1, dis-3, dkc-1, dot-1.1, dot-1.2, dot-1.3, dot-1.4, dot-1.5, dpyd-1,
egl-15, egl-38, ensh-1, ercc-1, exc-14, exc-15, exos-2, F11E6.8, F15E6.6, F35A5.1, F43C11.8, F46A8.4, F46A8.5, F46A8.8, F49F1.10, F49F1.18, F49F1.9, F53F1.2, F56A4.3, F56A4.4, F59F5.3, gad-3, glp-1, gpb-1, gpi-1,
gpx-3, gpx-4, gpx-5, gsa-1, gsr-1, gst-1, gst-10, gst-23, gst-25, gst-41, hap-1, hda-1, hda-3, hda-4, hif-1, hil-3, hil-4, hil-5, hil-6, hmg-11, hxk-2, hxk-3, jhdm-1, jmjd-3.2, jun-1,
let-60, lig-4, lin-12, M04F3.5, maf-1, mec-6, mes-2, met-1, metr-1, mlt-11, mrp-1, mrp-2, mrp-7, mthf-1, mtrr-1, nex-2, nhl-2, nono-1, npp-10, npp-14, npp-9, ost-1, pag-3, pax-2, pdcd-2,
pgp-1, pgp-12, pgp-14, pgp-2, pgp-3, pgp-4, pgp-5, pgp-6, pgp-7, pgp-8, pgp-9, poml-2, poml-3, poml-4, ptpn-22, rad-54.B, rad-54.L, ragc-1, rcs-1, rig-6, rle-1, rpap-3, rpl-10L, rpl-11.1, rpl-11.2,
rpl-5, rps-15, sax-3, sdn-1, set-16, sli-1, snr-6, sod-2, sod-3, spe-5, tag-123, tag-151, tag-290, tes-1, trt-1, tyms-1, unc-62, utx-1, ver-1, vha-12, W01A11.1, W01C8.5, wht-1, wht-2, wht-4,
wht-5, wht-6, wht-8, xdh-1, xpd-1, Y37E11AM.3, Y45G12C.3, Y55F3BR.2, zag-1, ZC443.1, zig-4, ZK1240.1, ZK1240.2, ZK1240.3, ZK1240.9, ZK673.2, ztf-16

Identifier: DOID:0060058
Synonyms: germinoblastic sarcoma; germinoblastic sarcomas; germinoblastoma; germinoblastomas; lymphoid cancer; lymphomas
Parent terms: is a lymphatic system cancer; is a lymphoproliferative syndrome; is a hematologic cancer; is a Neoplasms by Histologic Type
Child terms with annotated genes: non-Hodgkin lymphoma (207); B-cell acute lymphoblastic leukemia (43); lymphoid leukemia (183); chronic lymphocytic leukemia (11); Hodgkin's lymphoma (4); gastrointestinal lymphoma (1)
